# Lateral septal complex

Organism: Mus musculus (genes given as human orthologs)
Source: Harmonizome dataset Allen Brain Atlas Adult Mouse Brain Tissue Gene Expression Profiles
Set type: tissue
Association: gene-tissue associations by differential expression of gene across tissues
Measurement: gene expression by in situ hybridization

The lateral septal area; largest nuclear mass in this region, plays a pivotal role in various physiological processes, such as aggression, emotion, thermoregulation, water and food intake and sexual behaviour. (Uber Anatomy Ontology, UBERON_0007628)

High expression (498):
CLIC4, SMURF2, TRPC4, RERG, PALMD, GLP1R, MAN1A1, CARF, KIAA0753, EPHX2, CSN3, RIPOR2, GRK5, CCND2, SRD5A2, TPX2, C1QTNF3, RHPN1, FGFBP1, SLC12A1, LMNB1, TMED7, COTL1, TP53, THBS4,
CLEC5A, MYO5B, ABCC6, ZDHHC7, CSNK1G1, AQP8, MSRB3, NMRK2, E2F5, SNTG1, TWF1, CRHR2, APOLD1, DIAPH1, GPRC5A, CCL5, GABRG3, RGS2, TMEM131L, RRM2, DGKG, DOCK4, UTS2, EDN1, DOCK10,
SLC35F1, LRIT1, GPRASP3, ANO1, CACNA2D2, AGO3, POLK, NXPH2, GNAI1, H2AC4, DRC9, CHST10, KHDRBS1, CCNA2, IL18RAP, ASPM, GABPA, SYT14, ECI1, GLT6D1, SAXO4, WDCP, VWDE, UHRF2, STPG4,
CEMIP2, MNX1, SLC8A1, UBALD1, CDKL3, AP1M2, SOX2, ANO2, PDLIM7, ERI1, MYO10, U2SURP, TFE3, RARRES2, CUZD1, GJB4, USF1, STRA13, GUF1, ADGRB3, ZNF280C, RNASEL, MFAP3, SLC22A2, UNC79,
SEMA5A, PLA2G4F, PIANP, ITM2C, PCNA, PPARA, RGS20, PEX7, MATN2, PUS3, AK7, CIB1, MKRN2OS, FLNA, C1orf115, ARHGEF28, TPRKB, ING2, LRATD1, EEIG1, TCF12, SLC35F4, GADD45G, SP8, CCDC157,
TPO, CLTRN, SH2D6, CPNE8, CD274, STYXL2, TRHDE, RALYL, PGLS, MESP1, RNPEP, PGAP1, ZMYM2, KPNA2, DALRD3, LRRFIP1, GALNT16, MUSK, C8orf58, CCDC187, TARBP2, SST, ZBED5, FUT7, XPR1,
PTPDC1, LTBP1, MORC1, SPG21, CXCL6, TNFSF15, SLC43A3, NR0B2, PSMA8, SLC32A1, MDGA2, GAL3ST2, C11orf96, NHS, ARHGAP25, STARD5, CYSLTR2, TRIO, BMP2K, RIPOR3, SCGB3A2, PPT1, PARP4, DLX6, LPAR6,
COL9A3, ODAD2, ENTPD8, KCNJ2, CFAP126, CDH8, OSBPL11, POLD1, LZTS1, GPR3, HUNK, CHKA, CACNA1E, OCEL1, NALCN, SLC9B1, TCEANC, TTC23L, TCF3, GFRA1, DDX18, ADH1C, ABCA9, CLHC1, ADAM12,
COL25A1, ZNF711, MAP3K1, PLCE1, LPAR5, PRC1, QSOX2, IDH2, ZIC5, TRIM40, MID2, DXO, SNX7, KCNG3, IVNS1ABP, CHMP1B, POSTN, TJAP1, MGA, PCDHGB4, PLB1, CXCL14, C1orf50, FAR1, C11orf91,
PRKCA, SLC22A17, GNAL, SERINC5, BAK1, KLHL21, MC3R, NUP205, ALPL, SRSF1, PTPN5, GKN1, ACP7, DAPP1, PTPN1, ZFYVE26, SCN3A, TBPL1, FAM3B, ZSWIM6, UNC45B, REG4, KANK1, PNOC, LIPF,
ANKFN1, MOV10L1, ECEL1, DGKB, PCDHB1, COL23A1, CSRNP3, SERPINE2, REV3L, ZIC2, GPRIN3, SBF2, CASD1, CCNYL1, LPAR1, LAMA3, GDPD4, TUT4, LINS1, DCHS1, PRLR, EFS, NEU3, GRIP1, SLC37A1,
TBC1D8, TRANK1, GPR155, NAAA, TBK1, MZF1, RIC8B, PDE9A, ZDHHC11, STRN, TTC21A, ACVRL1, ZWILCH, STK26, NAB1, LTK, SCN5A, AKAP14, HTR1A, SOX4, WHRN, NR1H4, SH2D5, EIF4A1, SFT2D1,
TXNDC17, PDE3A, CACNG5, CATSPERD, MCTP1, DLG3, ATP2B4, DNALI1, SLC10A2, CHST6, RARB, DLG2, DDX50, GRIA1, SCN3B, ALCAM, HEXB, C20orf96, CHST2, SLC15A4, MFGE8, NTF3, SH3TC2, NUDT22, ASTL,
EZR, COX18, NASP, GTF2H3, VLDLR, DUSP2, FIGLA, RNF20, EGFR, PKP4, PHF13, SSPN, ADRA2A, TFPI2, ZNF502, PTPN11, DTL, PCDHA13, HNRNPH3, FBXO47, ARPC5, RHBDL3, PDGFC, SULF2, DBN1,
RBBP6, COL15A1, COA8, ITGA5, PNPLA5, NDNF, GPR6, SYT6, GPR88, GAD2, GDPD2, CRYBG3, NSUN7, SRSF7, FNDC9, MOB3B, USP37, TIFA, FUBP1, NXN, GULP1, TMED1, RBM12B, HEY1, CSN2,
VPS51, SMARCA1, ADORA2A, DCAF13, CHRNA2, CST6, MCM7, ANKRD17, SMNDC1, ANKRD45, TRAIP, TTLL8, DNAH12, FAIM, UBE2B, GRTP1, KCNIP2, HNRNPU, SMIM5, TRMT1, NCOA5, TSKU, H3C15, LCA5, RAB23,
SPATA13, CAVIN4, PITPNM3, ANKRD39, NARS2, FRMD8, PRDM1, GALNT13, ZDHHC17, TOMM70, CXXC1, HMGN1, MAK, STEAP1, BBS1, CDH26, LARGE2, TRAPPC3L, DYNLRB2, CDH11, EML3, B3GNT3, BCL11B, MSH3, PDE10A,
TIAM2, YTHDC1, PTPN2, ADCY5, LMOD3, CNIH2, GPR65, SREBF1, SOWAHA, LOC646862, RPS19BP1, SSH1, SYT4, RBM28, CA11, IL31RA, VAX1, CALHM4, GNB4, SMPDL3A, SPATA18, SPOCK3, MCHR1, HS3ST2, F5,
ZFYVE21, LGALS12, PTPRH, LRRC36, TMTC2, ADCK5, FBXO48, PTN, TBX2, FGD5, EFNA4, RPS6KA2, HSBP1, LRP4, TSPAN15, FKBP1A, SMC4, GNRH1, YY1, RNF183, UBXN10, SCP2D1, GBP2, MARS2, TATDN3,
EGR4, PRF1, SLC10A7, SYNJ2BP, WFDC9, PTCHD3, DNAAF3, DRD1, TMC7, DDR2, PCDHGA10, PPTC7, DLX2, CXADR, DRAXIN, FUBP3, ZNF385B, DGAT2, FBXL13, PNP, LRP6, RAB8B, CFAP44

Low expression (430):
HMGCLL1, DEF6, TTBK1, CCDC22, G6PC2, ARRDC2, MPL, MRGPRX2, TAS2R39, CSRP3, IL2RG, ALLC, SAMM50, PARP16, ZBP1, RSRC1, DQX1, DPY19L2, PRMT7, OR4D5, ACP3, BATF3, NUFIP2, SASH3, GCGR,
HSPB6, VSIG1, LMX1A, GNAZ, RWDD3, CDK20, ARHGAP24, MRGPRF, FBXO40, SPZ1, LRRC75B, FNDC10, PDZK1, EPHA2, TSGA10IP, SCEL, VPS18, CFAP119, B3GALT4, CAD, EDF1, RTN2, WASHC4, FZD9, TTC33,
BFAR, PEX10, BCL7B, SOX21, UTS2R, KRT34, GPR174, LRRN4CL, ACAP1, COQ10A, TAGLN2, FASLG, AP4E1, MRGPRX1, SLC39A8, MYPN, HLCS, ZNF202, UBAC1, GPR157, RNF170, POLRMT, AP4B1, SMIM19, PRSS33,
CSRNP1, RIPPLY2, TXK, CIAPIN1, ZFHX4, NCK1, HAL, RIGI, FDXACB1, SELE, MRPS24, GFRA4, TRAPPC1, HPS6, IRAK4, ZFAND4, ANKRD9, OR11A1, MRPL51, GAS2, IDI1, SSTR3, TMEM45A, MYORG, ATP6V1B1,
CDKN2D, HMOX2, REN, ZCCHC2, ESPNL, AOAH, MARCHF1, POU4F3, PKLR, SCN1B, PRPF8, REEP6, CTRB2, BFSP1, CPXCR1, TMEM147, ADGRG2, FCGBP, ADAM33, DRAM2, GINS4, NDUFB3, SEC11C, ZNF770, KRT27,
LYRM1, FUT2, RBKS, COMMD9, TKTL2, JADE1, GAL3ST4, MECP2, GHSR, ICE2, HOXC13, SLC52A2, ADPGK, CLTA, RND1, MPZ, CCR7, GLYCTK, OPA3, HAUS8, C1orf116, SIGLEC9, TSPAN12, IRF9, FAAP24,
C2CD3, PMM1, MTF1, TMCC3, LIN28A, HYAL2, TTN, STXBP1, IL9R, GNA12, SLC27A5, NOX3, PRR14L, SLC10A6, ANKIB1, GGCT, DSE, NKRF, SI, IFTAP, HAS3, LYSMD2, CLRN1, CASP16P, CCDC8,
RBMX2, DFFA, TMEM97, MARCHF2, BCO1, SMCR8, ATP4A, RXFP4, TBC1D32, CCNA1, GNAT1, C1orf159, ROMO1, MRPS18B, RBAK, GPS2, SNAP91, PBX1, RABGEF1, LPIN3, ALKBH2, ZNF777, FAT1, PEPD, SCX,
DTX2, VWC2, BCHE, FBXL9P, HDAC10, MRPS25, ITK, CD5L, ITPRID1, HORMAD2, EFHD2, CDK2AP1, FSD2, CCDC68, ZZEF1, FNTB, SIRT3, GARIN2, ADGRG3, SDSL, CRISP1, STX1B, ZNF274, TFDP2, UNC119,
TXNDC15, METTL6, CYSRT1, TFB1M, SCGB1A1, SPRYD7, SNPH, TMEM60, ZNF106, ZSCAN30, CCDC127, MYH3, TSEN2, SAMD15, FNIP2, BRAT1, LYPLA2, EI24, EPO, SCNN1B, TXNL4B, CYTL1, WNT10B, LIG1, IP6K3,
L2HGDH, RASSF5, RNF185, MAST4, TNNI3K, KCNC4, ASGR1, DENR, CHCHD5, FMC1, PCDHB16, MBOAT1, ZNF18, RARA, GLE1, YWHAH, COLGALT2, KLRG2, TBC1D10B, EARS2, KATNIP, PIGO, STK35, TAX1BP1, OAS3,
ZNF354C, MAFG, TMEM45B, DENND4B, MOB2, NCOA4, STAP2, IKBKB, RFX6, TTC4, C2orf80, WDSUB1, INPP5E, AP1M1, MTX1, ACTL7A, EPHB4, EXTL2, PPP2R1B, NCAPH2, NKAIN1, LMAN2, EDEM2, MCC, CAVIN2,
MUCL3, PAX4, CCDC63, EFR3B, OBSCN, ANKRD33, CIP2A, EPHX3, ALKBH5, MYADML2, ZFAND1, MOS, NAPSA, SLC4A8, MYL2, OAZ3, UBLCP1, CCDC102A, RAP1GAP2, TERF2IP, MOAP1, LYSET, INTS9, SLC47A1, FAM171A2,
EPM2A, DEXI, PIGW, TCERG1, SLC19A2, MKNK2, LRRC49, MTHFD1L, ANKS6, ACTL7B, VARS2, PAPOLB, KRT13, ICAM4, RPL27, TBXAS1, DDX56, POGLUT1, CNOT4, PLSCR3, AARS1, C1RL, STAB2, FAM228A, BCL2L14,
SPON2, ADM, UMOD, AASDH, MED20, DDI2, MGARP, NUDT9, HELQ, AURKB, UBE2E1, TRMT10B, CIAO3, YPEL5, PCTP, NFKBIE, MYO5A, DUS1L, PPP4R1, MGST2, IFNB1, SLC25A46, WNT1, SLC34A2, TMEM150B,
CRACR2A, CLEC12B, SMYD4, IFNG, SLC29A2, GPR87, CFAP276, B9D2, GUCA1B, C8orf33, SPIRE2, CRIPT, SKAP2, ATG7, NAA20, TNFRSF18, MANEA, WASHC5, MUL1, DNAAF2, C5AR1, FOXJ3, LNX1, CARMIL2, GREB1,
TRMO, PCBD1, UBAP1, PARP14, NMUR1, OGG1, MAB21L3, NR1I3, NKAP, CBFA2T2, ASB13, ABCD2, PPM1L, SNF8, EDN2, C2orf68, LRRC32, KLC2, MMP19, SNRK, HOXD3, RPS6KA6, CABLES2, CSNK2B, PRCP,
KIF3B, FBXO2, IZUMO3, FKBP2, FIMP1
